Organism: Saccharomyces cerevisiae S288C
Source: Gene Ontology annotations
Aspect: biological process
Evidence codes: IBA biological aspect of ancestor; IDA direct assay; IMP mutant phenotype

Genes annotated directly (1):
- IRC7 (cysteine-S-conjugate beta-lyase IRC7): involved in, IDA PMID:21569935; IMP PMID:21569935; IDA PMID:25871637; IBA

GO term: L-cysteine catabolic process
The chemical reactions and pathways resulting in the breakdown of L-cysteine.
Identifier: GO:0019448
Synonyms: L-cysteine breakdown; L-cysteine catabolism; L-cysteine degradation
Parent terms: is a sulfur amino acid catabolic process; is a amino acid catabolic process; is a proteinogenic amino acid catabolic process
